Phenotype: small molecule transport: decreased (lipid)
Species: Saccharomyces cerevisiae S288C
Database: Saccharomyces Genome Database phenotype annotations
Parent terms: is a small molecule transport: decreased

Genes whose perturbation gives this phenotype (1):
- SEC23 (GTPase-activating protein SEC23): conditional, classical genetics, elevated temperature (37°C), measured transport of phosphatidylserine, phosphatidylinositol, and phosphatidylethanolamine to the  PMID:15708361
